Phenotype: Irregular vertebral endplates
Species: Homo sapiens
Database: Human Phenotype Ontology gene annotations
Description: An irregular surface of the vertebral end plates, which are normally relatively smooth.
Identifier: HP:0003301
Synonyms: end-plate irregularities; endplate irregularities; endplate irregularity; Irregular end plates; Irregular endplates; irregular vertebral plates
Parent terms: is a Abnormality of the vertebral endplates
Child terms with annotated genes: Hump-shaped mound of bone in central and posterior portions of vertebral endplate (1); Irregular sclerotic endplates (2)

Genes with this phenotype in their diseases (32):
- RNU4ATAC (RNA, U4atac small nuclear): Roifman syndrome (OMIM:616651)
- GNPAT (glyceronephosphate O-acyltransferase): rhizomelic chondrodysplasia punctata type 2 (OMIM:222765)
- SLC39A13 (solute carrier family 39 member 13): Ehlers-Danlos syndrome, spondylodysplastic type, 3 (OMIM:612350)
- EXOC6B (exocyst complex component 6B): spondyloepimetaphyseal dysplasia with joint laxity, type 3 (OMIM:618395, 2/2)
- SLC29A3 (solute carrier family 29 member 3): Dysosteosclerosis (ORPHA:1782, very frequent)
- COG4 (component of oligomeric golgi complex 4): microcephalic osteodysplastic dysplasia, Saul-Wilson type (OMIM:618150, 11/13)
- CHST3 (carbohydrate sulfotransferase 3): spondyloepiphyseal dysplasia with congenital joint dislocations (OMIM:143095)
- SLC10A7 (solute carrier family 10 member 7): short stature, amelogenesis imperfecta, and skeletal dysplasia with scoliosis (OMIM:618363, 1/5)
- COL10A1 (collagen type X alpha 1 chain): Metaphyseal chondrodysplasia, Schmid type (ORPHA:174, occasional); Schmid metaphyseal chondrodysplasia (OMIM:156500)
- LOXL3 (lysyl oxidase like 3): Autosomal recessive Stickler syndrome (ORPHA:250984, frequent)
- B3GALT6 (beta-1,3-galactosyltransferase 6): spondyloepimetaphyseal dysplasia with joint laxity, type 1, with or without fractures (OMIM:271640)
- MIR140 (microRNA 140): spondyloepiphyseal dysplasia, nishimura type (OMIM:618618, 1/1)
- COMP (cartilage oligomeric matrix protein): multiple epiphyseal dysplasia type 1 (OMIM:132400)
- CCN6 (cellular communication network factor 6): Progressive pseudorheumatoid dysplasia (ORPHA:1159, very frequent)
- SLC13A1 (solute carrier family 13 member 1): hyposulfatemia with skeletal dysplasia (OMIM:621654, 1/1)
- GORAB (golgin, RAB6 interacting): geroderma osteodysplasticum (OMIM:231070)
- TCIRG1 (T cell immune regulator 1, ATPase H+ transporting V0 subunit a3): Dysosteosclerosis (ORPHA:1782, very frequent)
- NANS (N-acetylneuraminate synthase): spondyloepimetaphyseal dysplasia, Genevieve type (OMIM:610442)
- COL9A3 (collagen type IX alpha 3 chain): Autosomal recessive Stickler syndrome (ORPHA:250984, frequent)
- EIF2AK3 (eukaryotic translation initiation factor 2 alpha kinase 3): Wolcott-Rallison syndrome (OMIM:226980)
- ACP5 (acid phosphatase 5, tartrate resistant): Spondyloenchondrodysplasia with immune dysregulation (OMIM:607944)
- IDH1 (isocitrate dehydrogenase (NADP(+)) 1): Metaphyseal chondromatosis with D-2-hydroxyglutaric aciduria (ORPHA:99646, frequent)
- COL9A1 (collagen type IX alpha 1 chain): epiphyseal dysplasia, multiple, 6 (OMIM:614135); Autosomal recessive Stickler syndrome (ORPHA:250984, frequent)
- PDE4D (phosphodiesterase 4D): PDE4D haploinsufficiency syndrome (ORPHA:439822, occasional)
- KIF22 (kinesin family member 22): spondyloepimetaphyseal dysplasia with multiple dislocations (OMIM:603546)
- ZBTB20 (zinc finger and BTB domain containing 20): Intellectual disability-cataracts-calcified pinnae-myopathy syndrome (ORPHA:3042, very frequent); Primrose syndrome (OMIM:259050)
- TNFRSF11A (TNF receptor superfamily member 11a): Dysosteosclerosis (ORPHA:1782, very frequent)
- CCN2 (cellular communication network factor 2): spondyloepimetaphyseal dysplasia, Li-Shao-Li type (OMIM:621099, 2/2)
- COL9A2 (collagen type IX alpha 2 chain): Autosomal recessive Stickler syndrome (ORPHA:250984, frequent)
- COL2A1 (collagen type II alpha 1 chain): spondyloperipheral dysplasia (OMIM:271700, 1/1); spondyloepiphyseal dysplasia with metatarsal shortening (OMIM:609162, 5/5); mild spondyloepiphyseal dysplasia due to COL2A1 mutation with early-onset osteoarthritis (OMIM:604864, 10/10)
- PAPSS2 (3'-phosphoadenosine 5'-phosphosulfate synthase 2): spondyloepimetaphyseal dysplasia, PAPSS2 type (OMIM:612847)
- ZFX (zinc finger protein X-linked): intellectual developmental disorder, X-linked, syndromic 37 (OMIM:301118, 1/18)

Further genes annotated to more specific terms (3):
TRAPPC2 MMP13 POLR3A
